Organism: Homo sapiens
Source: Harmonizome dataset CTD Gene-Disease Associations
Set type: disease
Association: gene-disease associations by manual literature curation
Measurement: association by literature curation

Genes (1727):
OPRK1, EDN1, ACE, KCNH2, HTR4, PTGS2, AVP, SGO1, OPRL1, CACNA1C, KCNJ2, PPP1R1A, KNG1, TRH, GJA1, AGT, ESR2, GYG1, CASP3, MAPK1, MAPK3, TNF, FOS, CAT, ABCB1,
REN, CYP3A4, IL6, IL1B, NOS2, BAX, BCL2, BDNF, SLC22A2, AKT1, JUN, NPPA, ADRB1, ADRB2, CCL2, SOD2, EGR1, VEGFA, CYP1A2, CREB1, PRL, HMOX1, NPY, POMC, TP53,
TH, SOD1, CYP2D6, MAPK8, INS, TAC1, CXCL8, NR3C1, CASP9, BCL2L1, RELA, TGFB1, CRH, DDIT3, IFNG, CALCA, NFKBIA, EGFR, CASP8, FAS, DRD2, NPPB, MYC, CASP7, NFKB1,
IL10, ICAM1, CYP2C9, PENK, MMP9, DRD1, APP, GSTP1, SLC22A1, IL4, GABRA1, MPO, HIF1A, NOS3, CCND1, STAT3, IL1A, CYP1A1, ADRB3, IL2, CDKN1A, PRKCD, VCAM1, MAPK14, NOS1,
MAOA, CYP2E1, DUSP1, ALB, NUPR1, GRIN2A, GFAP, COL1A1, OXT, IGF1, ABCC2, GSK3B, ABCG2, SLC22A3, S100A9, PCNA, SERPINE1, FGF2, PARP1, NGF, GRIN2B, ATP2A2, GRIN1, ASAH1, FOSB,
GNAS, JUNB, OPRM1, HTR1A, CYP2C19, TNFSF10, CLU, LHB, ABCB11, RB1, CYP3A5, ADRA1B, ARC, NR1I2, PLA2G4A, PLAT, FASLG, RYR2, ASNS, CYCS, CTNNB1, ABCC4, CASP2, GAL, NR4A1,
SPP1, TIMP1, SLC2A3, TAGLN, ABCC1, ABCC3, COMT, ADRA2A, HTR2A, PDE4B, CNR1, TNFRSF1A, GCG, CDKN1B, F3, LEP, UGT1A1, DBH, PTGS1, RGS4, HMGCS1, ODC1, HSPA5, CYP2B6, GPX1,
EDNRB, PPARA, SLC22A5, IL12B, VIM, PRKCA, GRIA2, SGK1, CREM, GAD1, MMP2, SLC2A1, NFE2L2, INHBE, ALDH1A1, HRH1, PPARG, CAMK2A, BIRC5, GABRG2, CAV1, CCL5, APOE, LPL, HSPB1,
GADD45A, TGFB2, MAOB, GRIA1, FOSL1, NTF3, MCL1, CXCL2, MAPK9, DEPP1, LMCD1, CCL3, EGR2, WIPI1, STAR, CFTR, CFLAR, G6PD, CCND3, TRPV1, HTR2C, CD44, FN1, CSF2, BNIP3,
POR, PRKCE, MYH7, GCLC, CP, FSHB, TPM1, GSR, TGFA, MMP1, F2, FABP1, SLC6A4, NTRK2, GH1, HCN4, IL18, CDK2, EDNRA, HSPA1A, SCN5A, SLC6A2, ANXA1, NQO1, MTOR,
CXCL10, CXCL1, ACHE, CTSD, GAP43, CASP6, SREBF1, FKBP1B, KCNA5, KCND2, EPO, CASP4, MAP2K1, PHYH, GABRA4, CTSL, HSPA8, ATP1A1, PLCB1, CYP1B1, GSTM1, CTSB, GRM1, CYP11A1, BCL2L11,
GSTM3, ADORA1, FASN, ADRA1D, GAD2, ATF3, TLR4, KDR, TXNIP, VCAN, PPP1R1B, LSS, GDPD3, CALR, PHGDH, CEBPB, SLC29A1, GABRB1, EGF, CHRNA4, CCNA2, TNFRSF10B, S100A8, PRKCB, MBP,
NR1I3, ANXA2, THBS1, SLC8A1, KCNQ1, HDC, TPI1, CXCR4, ADM, XBP1, MYL9, RAC1, FBXO32, GAPDH, SCD, CDH1, LCN2, CHRNB2, NTS, FNDC4, BIRC2, ATF4, HERPUD1, RAF1, TXN,
UCP1, IGFBP5, LOX, NR0B2, ALPP, IRS1, CCN1, CD14, BIRC3, ADORA2A, ANGPT2, AGTR2, ADCY5, ALDOC, JUND, HRAS, UCP2, BID, PPP1R15A, SRC, SQSTM1, LDHB, AQP4, KCNE1, CAMK2D,
HSP90AA1, CKM, EIF4EBP1, RGS2, CD40, GABBR1, SERPINA3, GCLM, MDM2, AREG, SCNN1A, CX3CL1, CDKN2A, ITGB1, PLAU, HSD11B2, HTR3A, CACNA1I, ERBB4, PTK2, TTR, SELL, GNAI2, ACO2, IL12A,
CYBB, SULT1A1, GDF15, TRIB3, DUSP6, BTG2, MAPT, BMP4, GAST, CAV3, CYP2C8, SRGN, MAP2K2, SLC22A4, ID2, TGFB3, HSPD1, SLC6A3, PRKCZ, GRIA3, RAMP2, HOMER1, ACTA2, TFRC, PDGFA,
DDIT4, FYN, RAMP1, FOXO1, IGFBP4, ADRA1A, RPS6KB1, IL1RN, PPARGC1A, HSPA1B, GDNF, HMGCR, CASP1, EIF2AK3, TIMP3, PER2, CDK4, TNFRSF11B, CD36, ARRB2, MMP13, APAF1, RAPGEF4, CES1, TOP2A,
INHBA, CCNB1, BAD, LBP, ALDH3A1, CYBA, PRLR, ARNT, AHR, CALB1, FLT1, ATP1B1, PTGES, GRK2, KRAS, FKBP5, MGMT, CHEK1, DFFA, IGFBP3, CCNE1, HPCA, TLR2, SESN1, ALAD,
DDC, UGT1A6, ABCA1, C3, SQLE, NPY1R, HPN, ETFB, KCNJ3, CDK1, CDK5, GSTM2, CGA, NOL3, XIAP, MAP2, S100A10, UGT1A9, CHI3L1, SCT, CYP2A6, AKR1C3, HDAC1, ALAS2, TNNI3,
MIR150, ADIPOQ, CES2, COL3A1, SPON1, GABRB3, THY1, CHEK2, SLC2A4, GPX3, TAT, MME, CCK, CAPN2, DRD3, CDC6, ALDOA, AP1S1, BDH1, ALDH2, BAK1, SLC18A2, TGFBR2, CCN2, PVALB,
CITED2, ITPR1, SELE, NCF1, GLUL, GSTA1, GSTT2, CRYAB, ADRA2C, STMN1, PTEN, OLR1, MYH6, LTBR, CCND2, RHOA, GRIK5, MT1A, IDI1, POU5F1, SDC1, AKAP12, SLC9A1, CACNA1A, MTUS1,
BAG3, PDYN, GCH1, HMGB1, FGFR1, XDH, TAP1, SP1, ACTA1, ALAS1, SLC5A5, NR3C2, NFATC3, ACACA, PER1, CASP12, CPT1A, DMD, GRIK2, SCG2, LDLR, FADD, GSTA2, LGALS8, CD74,
CCNG2, TIMP2, GSTA3, GSTT1, SOX11, HSF1, CPT2, CCR5, MIF, IGFBP2, CRP, MKNK2, GSK3A, RELB, DES, S100A4, NEFH, CKB, OTC, ANK3, LGALS3, RPS6, BECN1, KLF4, LIPE,
VIP, ESR1, PPP2CA, FADS1, PDGFRB, HBEGF, G0S2, IL2RA, PLIN2, CEBPD, PPP1R2, BDKRB2, BCL3, ATF2, HSD11B1, PDGFB, TRIM2, ARL6IP5, KCNJ8, ERP29, KCNK18, FAM107A, ABCC5, TNFAIP3, KCNN2,
FGF9, RNASE4, ABL1, SLC20A1, MSMO1, IKBKB, TYMS, DRD5, LYPLA1, PLP1, CA2, PF4, MAP3K8, GHRL, UGT2B17, LAMC1, PTK2B, ARPC4, ENO1, THRA, EPOR, SLC47A1, PRKACA, GABRA2, GOT2,
BBC3, NFIL3, IGFBP1, PGK1, CBR1, KRT18, APEX1, CAMK4, PKLR, AMY1A, FMO1, F2R, NRG1, ACTB, ALG2, UCHL1, CD38, NAIP, CD151, CACNA1D, OPRD1, CTSH, DRD4, TUBA4A, NR4A2,
MAP3K5, HSPA4, PMAIP1, PPP3CA, NES, CAPN1, TRAF2, KCND3, FMOD, EPHX1, DNAJA1, WT1, RRM2, DNMT1, FOXO3, DPYSL3, BCR, SLC17A7, P2RX7, PRDX2, SLC3A2, HTR1B, CHAT, SCNN1G, NFE2L1,
MKI67, GADD45G, KLF6, CHRM3, TJP1, UNG, ITGB5, SST, COL1A2, G6PC1, GHR, SLC1A3, UBE2I, INSIG1, TRPC6, EREG, PLTP, DLG4, PTGER2, PLXNB2, ANGPT1, TSHB, ENPP2, ABCC6, GABRB2,
IL13, H2AX, APOA1, IL5, GEM, TNFSF9, GRIN2C, SFTPB, LIF, HES1, SOCS3, SLC1A2, TFAM, NME1, COL15A1, MIR638, STAT6, IL23A, TEK, PECAM1, GSTA4, GCNT2, HSPH1, SNCA, ITGA2,
TNFSF11, CHRM2, PCK1, DCT, VEGFC, AKT2, NOX4, DNAJB9, MAP2K3, NUCLEOLIN, PKM, PLCG1, INHA, HIGD1A, E2F1, XRCC4, NFATC4, ALDH3A2, HMOX2, AK4, HNRNPA2B1, TAAR1, BCHE, EP300, HGF,
ATP7A, ACADM, BCAT1, DIO2, KLK1, RARA, ZNF32, DKK1, MAP7, TRIM63, CHRM1, SC5D, PHLDA2, KLHL24, NR1D1, KIT, NBN, PRODH, CDKN1C, CKMT2, CHN1, JAK2, ATM, CHRNA3, DBP,
KCNJ6, BIK, MAPK7, CEACAM1, RHOB, TXNRD1, APOB, HPSE, GSTO1, AGTR1, TF, NCF2, SMOC2, S100B, PMP22, PLCD4, EGR3, IGF1R, MAP2K6, PRKAA1, PTP4A1, FABP4, TDO2, IER3, CSRP3,
MMP3, XAF1, C2, ANGPTL4, SOD3, FGFR2, MAP1A, PLD1, FABP3, KRT8, IFITM1, CSRP2, SYN2, PSEN2, TPMT, CCNB2, RND3, PROM1, AIFM1, MDK, CXCL12, NFKBIZ, NREP, ATP5F1A, KCNA1,
NRXN3, CCL7, ISG15, TNC, TSPO, ORM2, KCNJ11, RRAS, NPPC, NTRK3, PPM1A, COL18A1, SFN, EIF5, PON1, PON2, PLLP, THRSP, GCK, ERRFI1, CYP11B2, GUCY1B1, AOC1, VDR, ISG20,
TMEM97, PIK3R1, KCNK1, ARRB1, TRIB2, NDRG1, NFKB2, UBC, CCL20, CYP17A1, KLK6, KCNJ4, SFRP2, MT1E, ACTG2, SLC13A2, GPAM, MMD, TTN, HPCAL1, PAM, AKR7A3, MCAM, BAG1, BHLHE40,
MAL, CSK, CEBPA, STIP1, ANXA4, PDIA4, EPB41L2, DLX4, FGF1, AQP5, PXDN, MED13L, HBB, TSC22D3, TCF7L2, ABCC9, DLC1, CPE, LDHA, MT2A, NGFR, POSTN, C1QA, MGP, PLAUR,
ERBB2, TFAP2A, ST13, CD4, CYP51A1, CHRM5, THNSL2, RGS17, ABHD1, GJA5, SIRT1, USF1, KLF5, MMP7, SPHK1, STC2, ADAMTS1, BMAL1, SLC6A6, FANCI, MXI1, E2F3, ST3GAL5, BHLHE41, DUSP8,
NRP1, SMAD3, LEPR, UGDH, HSD17B2, PDIA6, SLC17A6, TNFSF13, RND1, TIMP4, MMP16, ZFP36L1, EPHX2, HPGD, CHRNA7, SLC22A7, ATF6, CPT1B, CACNA2D1, CH25H, RELN, COL11A1, SERPINE2, TFPI, TEX261,
GPNMB, CDC25A, CDH2, ZFP36, GOT1, GPX4, FLRT2, EPHA4, AQP2, NPTX2, FCGRT, UQCRFS1, PIM3, ANXA5, CHUK, SMPD1, RGS1, SLC5A3, ACSL6, PPP1R12A, PHLDA1, INSR, SCARB1, XRCC5, SREBF2,
RTN4, FTH1, CCNG1, SERINC3, HRK, DBN1, DLAT, GRK6, CSF2RA, TAX1BP1, TBX21, CD70, LIN7C, LANCL1, BTK, MEP1B, SESN2, ENO3, PFKP, KCNMA1, RCAN1, ID1, ACSL1, AQP1, LAMB1,
MRAS, APLN, P4HB, GJB1, SERPINH1, KLF10, SYT1, TRPM4, HMGCS2, SLCO2B1, VASP, ECH1, AR, TP53I3, SLC23A2, PSPC1, DPYSL2, CTH, PDPK1, ITGB4, FHL1, PYGL, IGF2, LTF, MT3,
TENT5A, GNAI3, CHRM4, CD8A, AKR1C1, F8, ETS2, SDC2, MGST1, FST, CXCL9, UPF2, SLCO4C1, TMEM47, YPEL3, VCL, SERPINB1, CALCRL, CYP2J2, GFRA1, UCK2, THRB, FABP5, PIK3CA, PIM1,
SLC2A5, ROCK2, BCL2L2, GABBR2, RAB31, TNFAIP6, BRCA1, GABRD, GNB2, TRAF5, HIBADH, GJA4, MYOF, PRNP, SPARC, ITGA5, CCNA1, MTHFD2, CD40LG, NODAL, KBTBD11, CTNNBIP1, CREBBP, AIF1, CHKA,
ADCYAP1, SORT1, STAT1, GLS, ANXA3, CYP26A1, CXCL5, ANGPTL2, SLC12A1, SRPX, ARAF, PDE4A, PLSCR1, ANKRD1, BACH1, PRC1, MAF, MPC2, ENC1, CFD, SLC38A2, MYCN, ADA, GATA4, FKBP4,
ITGA1, SOS1, CALB2, FZD5, TRPV2, CHGA, OAS1, SLC12A3, DLK1, BTG3, CRHR1, GRB10, P4HA1, FDXR, ADK, CXCL11, HSPA9, HLA-F, FGD5, EPAS1, FCGR2B, CCKBR, NPR3, ACSL5, EPHA7,
NRIP3, DCAF8, KCNH1, HRG, RAMP3, PPP3CB, IL4R, GNA12, TNFRSF11A, ARG1, CYP19A1, MAFF, UGT1A7, VWF, CHAC1, ACTG1, BTG1, HMGB2, GSN, HSD17B3, DCLK1, FBLN1, IL7, AKR1C2, EPCAM,
SDC4, ELK1, EFNA1, ERCC1, SERPINI1, PLAA, TFAP2C, ECM1, MTHFD1L, PPM1B, ADRA2B, KLK8, LY75, MSTN, AGPAT4, GRIN2D, QPRT, PRRC2C, PSMB8, TNFRSF1B, WEE1, LIPC, SCNN1B, EFHD1, DKK3,
GRINA, PDCD5, MANF, SLCO3A1, ASS1, ERCC2, CRABP2, GRM5, MET, IFRD1, ARG2, KCNE3, SEMA4D, PIP5K1B, BNIP3L, PCK2, SLC1A1, ABCD3, BDKRB1, GPT, XRCC6, FGA, ADAM9, GLRA1, PRDX6,
LGALS1, STX3, TRPV6, UBE2C, PPP3R1, PPP1CA, ID3, MIR26B, PLA2G2A, PTGER4, DPYD, ADAM17, ACADL, CSNK2A1, BACE1, AVPR1A, UPK1A, BIRC7, PCSK2, ARNT2, HDAC4, BMF, TRAP1, HSDL2, EIF4E,
EIF2S1, GSTZ1, GAMT, HSPE1, EEF2, ACAA2, GADD45B, TGM2, PSMB6, HDAC5, AK3, ASL, EIF3A, CA12, DICER1, TGFBR3, COL7A1, BOLL, IL11, ABCG1, ITGBL1, RBBP5, DUSP5, PLG, HIPK2,
CHRNB4, ID4, ANAPC1, HCRT, MATK, TSPAN4, SLC7A11, AGRN, ARPC1B, ABCC8, PRKCG, TNNC1, MGST2, RFC3, BMP6, S1PR1, MIR21, CKS2, ACO1, COL4A1, GATA3, FAM20C, CSPG4, FGF13, DNAJB2,
PDE10A, GABPA, ATP1B2, SLC16A1, ADAMTS4, TNFRSF14, SMC3, F2RL1, ECE1, PARK7, GSTK1, SIGLEC1, RIPK1, DLG1, CMBL, SPSB1, CLDN5, ATP2B4, MASP1, NFIC, COPS5, UTP3, MS4A6A, REPIN1, CPPED1,
SAT1, GGTA1P, AQP3, PDIA3, PGD, SLC22A8, ITGAM, PGR, RPL6, S100A11, GPD2, SORD, ECHS1, COL6A3, SOCS1, SCN9A, ITM2B, GRK5, MFN2, SH3GLB1, ABCB4, SLC22A6, IKBKG, PHLDA3, ATF5,
PGAM1, HMGA1, MARCKS, GNRH1, MCM4, CSF1, VDAC1, AFP, FDFT1, SULT2A1, TOP2B, SUCLG1, DDB2, PPP1R14C, FNDC3A, IL15RA, HCN2, CDKN2C, SHC1, RGS9, MAP3K4, ZMYND8, JAK1, SLC7A5, PDK4,
IL15, FTMT, UPP1, REL, CYP3A7, LEF1, RRAS2, PCDH7, RBPMS, RPS27L, ATP5F1B, RET, HTR1D, KCNJ5, COL14A1, MATN2, KRT19, BUB1B, COL12A1, PRDX5, BSG, CELF2, GDA, PPM1D, CXCR2,
RASSF1, NDRG2, SLC1A5, SRD5A1, MGLL, PSMD12, DCXR, SLCO2A1, TRAF6, TP53INP1, FANCD2, KMT2A, PLA2G1B, TFR2, PTPRN, SLC9A3, SELP, SERPINB2, VLDLR, KIF20A, DHCR24, RGS16, PTX3, TGIF1, SYT5,
E2F4, TNFRSF10A, CDKN3, NACC1, SLC4A3, AXIN2, PCSK5, DST, PDLIM7, ATP6V1A, PIGA, IRF9, LY6E, SLC31A1, NT5E, MCM7, CLDN4, HS3ST1, ARL4C, HEXA, KLF13, KLF9, CDC25B, NRIP1, FOLR1,
NRF1, RBL2, MB, ANXA6, SLC25A25, RRM2B, ZFP36L2, ATP8B1, SIK1, IVNS1ABP, PLK2, ADCY6, TYMP, TAX1BP3, NAB1, MLLT11, CD27, DNAJC15, HSPG2, ARHGAP45, SCN2B, RBM17, CYP24A1, FADS2, CFI,
YWHAB, CDH11, OLFML3, CIDEC, FBN1, FGF7, BMP7, ACAT2, SMAD2, CD80, POLM, MUSK, NPTXR, NUMBL, PARN, XRCC3, KIFC1, PTGIS, SLC5A1, F12, POLD4, ABHD5, DYRK2, TACC1, INA,
CAMP, KCNA10, CCR2, ELOVL6, RAD51, ADCY1, KRIT1, EPHA3, APLNR, NTNG1, BNIP1, RYR3, DNM1, HLA-DRA, ABCA8, SELENOP, APOA4, MAP1B, NQO2, IDH3A, RRM1, PRKDC, TKT, NEFM, LITAF,
IFIT1, CST3, PROC, SLC6A12, MYL1, ATP6V1B2, GPX2, TUBB, PYCARD, PSEN1, TUBB3, EIF2A, MT1G, LAMP2, PDGFRA, CLIC3, BAG5, QKI, MTF2, SP110, FOXP3, RARRES2, MYL2, SARDH, LBH,
MAP1LC3A, TRNP1, PTGR1, B2M, LEFTY2, UGT1A8, CNIH3, NR5A1, PROCR, TRADD, NINJ1, SLC16A3, IRAK1, SRM, TFF3, MCM2, NAMPT, CFB, BCL6, SMAD7, TIPARP, TACR1, FUBP1, SLC7A8, TYRP1,
SQOR, FAM107B, ERCC4, NOX1, XPC, CLIC4, SNAI2, SHH, POLA1, MYH10, EMP1, GRIK1, GNB3, SIPA1L2, CD3E, EFNB3, SULF2, RPS6KA3, HTR7, HK2, KRT15, CLCA1, CDK5R1, PTGFR, PTPRG,
ETFDH, MAP1LC3B, HSP90AB1, A2M, SPIB, TMEM200A, PCBP3, MT1X, LPAR1, CIDEA, MALAT1, OSMR, REST, GNA11, SLC27A4, LTA4H, CSF2RB, ATP5F1E, ATP5F1D, FZD4, EI24, NISCH, TJP2, SDCBP, GFRA2,
GLS2, NPR1, PPP1CB, CYC1, PELI1, CD55, ERBB3, TNFRSF12A, DNAJB1, TSC22D1, CYB5A, PSAP, SLC39A8, GNAI1, TUBB2A, S100P, ADD3, ITGB2, MMP14, ATP7B, FOSL2, HSPA2, SRXN1, EVI2A, RGCC,
ADCY7, RECK, RORC, DPYSL4, SLC5A6, EIF4B, EZH1, EIF1AX, FBLIM1, SLC6A8, CFH, SCD5, PLK3, EZR, NKAIN1, GRIN3B, SLIT1, KCNE4, ACOX1, MFGE8, NHERF1, UCP3, CD47, HSD17B11, ATP5PO,
IREB2, CTTN, FBLN2, CARTPT, MFAP4, FGL2, PPBP, ARF1, PLCB4, CCS, KLHL7, PKD1, SMYD3, TK2, CACNB3, FABP6, GABRA5, HPCAL4, YES1, NDUFS2, SIVA1, KAT6B, RAD17, SIGMAR1, PTH,
H1-2, ACTC1, NCAM1, NEDD4L, RUNX1, IFNGR1, SLC1A4, CACNG2, MIR663A, IFI27L2, SERPINA6, BIN1, MAPK13, MAP2K5, FSCN1, CAPRIN1, RUNX3, EEF1A1, SLC30A1, TXN2, DUOX2, HSPA1L, MAPK10, ALDH1A3, FXYD7,
TPH2, COA7, GLUD1, MUC1, PNPLA2, ART5, BCL2L12, SCUBE2, LMOD1, BTBD3, SLC2A2, CDC42, TNFSF14, GUSB, ART3, IFT88, HIF3A, SEPTIN4, PLEKHO1, PLEKHA5, SYT12, COL13A1, ME1, PPIB, CBL,
PTPRK, HSPB6

Gene list: Arrhythmias, Cardiac
Link: http://ctdbase.org/detail.go?type=disease&acc=MESH:D001145
